TFAP4 (transcription factor AP-4)
Homo sapiens, ChEA3 tissue library, all tissues

Content: genes co-expressed with the factor in samples of this tissue

Co-expressed genes (300):
C8orf34, AC000367.1, RPL23P2, RP11-32B5.1, C5AR2, MOGAT3, RP11-12A20.7, RP11-260N14.1, BTBD7P1, PRR23C, PRR19, PCDHB1, RP11-286N22.8, RP3-499B10.3, HINFP, DIS3L, CCDC13, MIXL1, ZBTB8B, SWSAP1, ZNF688, ACER1, HNRNPA1P54, PDZD7, TERB1,
SAG, ZBTB8A, GNRHR2, SLC9A4, CTD-2521M24.4, MTHFD2P1, FAM180B, RP11-307A17.2, SPATA4, NEK8, TRIM73, SLC25A45, ZNF26, KLHL33, MCF2L2, AP4S1, FOXL2NB, FAM47E, OLA1P3, AMER1, MYO3B, GBP1P1, CACNA1D, LPIN3, TRIM41,
SHOX, GSTO2, ZNF264, CA5A, PGBD4, ZC3H8, WTIP, CHRNB4, MTND6P25, RSKR, CNR2, MARVELD2, RP11-15G8.1, TRIM72, CCDC122, FBXL18, TAC4, SCLY, MTG2, KIR3DX1, LRRC57, C2orf92, ANKLE1, HCAR1, NOS1,
ZNF891, ZNF66, TCF23, ZNF713, TTC7B, CDKL1, RP11-628J14.1, ASB3, RP11-10O17.1, TVP23B, PDE6A, XKR9, RP11-153M7.3, XPNPEP3, C4orf36, KCNC4, RP5-1000K24.2, TAF8, ZNF793, RPLP0P2, ZC3H11D, HTN1, EMX2, CACNA1A, SLC60A2P1,
LIPH, TLCD2, FAM221A, SYTL1, RP1-34L19.1, AFMID, ACOT11, CHST5, CTC-281F24.3, METTL21A, OR7D2, USHBP1, LDHAL6CP, NPFFR1, RP11-111M22.2, RP11-93O17.2, CRYBB2P1, CYB5R5, ASB16, FAM227A, CFAP69, RPS6KA5, OPRD1, RP11-24B13.2, SFI1,
HOGA1, ZNF70, TCAF2, LRRC74B, TMEM212, NUGGC, RPL19P21, ALG14, LHFPL5, PDE11A, KIAA1210, ZNF557, RP5-1174J21.1, SPATA6L, MORN3, TOGARAM2, SLC35E3, FAM228B, AC007386.3, SPATA17, RP5-994D16.11, HERC2P5, ZBTB25, NOG, PKD1L2,
RP13-93L13.2, SSX5, MPV17L, KLLN, TMEM68, RILPL1, ZNF500, GDF6, AC156455.2, HMGN1P14, PCDHA4, NAALADL2, SLITRK5, GABPB2, GPLD1, PEX26, YWHAQP5, DMAC2L, MPLKIP, COMMD4, ZNF347, CRX, RNFT2, TSLIG3C, DCUN1D3,
KCNMB1, HERC2P8, INO80C, ABC7-42418200C9.1, PDGFA, TMEM213, SHISA9, ZNF320, TCEANC2, HELB, ZNF556, ASB18, ZYG11A, KB-1980E6.2, C2orf81, CHST12, GLIPR1L2, OPA3, STPG1, ZNF414, GPALPP1, PKNOX1, ZNF101, FBXO48, USP8,
BCAS4, ZNF665, ADAMTSL3, ADRB3, ZNF774, AP006285.1, AP006285.2, SH2D3A, ADGRD2, PCNX2, IZUMO2, GRAMD4P3, AC073065.3, PTGR3, DUXAP7, CSPG4P12, CFAP97D1, SFXN2, RP11-583F2.1, PPP5D1P, SPATA2P1, PPARA, ZNF829, PGM5P2, RP11-38O23.4,
KCNG4, RP11-354K4.1, LRRC37A, OLA1P2, AP002962.1, CCDC125, C12orf43, SUZ12P1, SCRG1, ZNF382, CCDC30, TMEM78, ZNF37A, CTD-2651B20.5, CMB9-22P13.1, RHD, ZNF37BP, WDPCP, MS4A2, KCNV1, RAD51D, CLN5, SULT1A1, ZNF726, P2RX5-TAX1BP3,
STRC, ZNF99, ZNG1C, GSTT4, SLC36A2, MYO15A, SPIRE2, ITPRIPL1, MARVELD3, CHST6, RPS2P45, ZNF527, RAD52, LINC02898, METTL16, ZNF397, CYSLTR1, MIX23, AL354828.2, EYS, SLC27A5, RP11-113I24.1, RP11-229P13.2, LRRC69, GDPGP1,
DMWD, HYKK, MTRFR, ZDHHC15, RP11-455G16.1, MACC1, ZNF383, CATSPERG, RP11-586D19.1, KIAA2012, ZNF674, CEP43, AP1M1, ASPA, TSSC2, FRK, APOBEC3D, FTO, PTGIR, RP11-473P24.2, ANKS4B, TTC39C, SCAND2P, RP3-399J4.2, INTU
